# immunodeficiency 132A

Organism: Homo sapiens
Source: Rat Genome Database disease ontology annotations
Evidence codes: IAGP association of genotype and phenotype

A primary immunodeficiency disease that is characterized by increased susceptibility to infection with certain pathogens and that has material basis in heterozygous dominant-negative mutation in the TRAF3 gene on chromosome 14q32.

Genes annotated directly (1):
- TRAF3 (TNF receptor associated factor 3): IAGP from ClinVar; IAGP from OMIM; IAGP from ClinVar PMID:17576681; 2 more

Identifier: DOID:0061101
Synonyms: Herpes Simplex Encephalitis 3; IIAE5; IMD132A; TRAF3 HAPLOINSUFFICIENCY
Parent terms: is a autosomal dominant disease; is a primary immunodeficiency disease; is a Herpes Simplex Encephalitis
